developmental disorder of mental health
Homo sapiens, Harmonizome dataset GWASdb SNP-Disease Associations

A disease of mental health that occur during a child's developmental period between birth and age 18 resulting in retarding of the child's psychological or physical development. (Human Disease Ontology, DOID_0060037)

Link: http://jjwanglab.org/gwasdb/gwasdb2/gwasdb2/go_trait/DOID:0060037
Set type: disease
Association: gene-disease associations by manual GWAS curation
Measurement: genetic association by data aggregation from genome-wide association and other genetic association studies

Genes (849):
NALF1, CSMD1, TRIM26, ITIH3, CNTNAP2, PRKCH, SMOC1, MIR137HG, SEMA6D, CLSTN2, MACROD2, HYCC1, ZBTB16, DAZAP1, COX7B2, CNNM2, CUBN, SGCZ, ANK3, SLC9C2, SYNE1, ANXA10, CACNA1C, CDK1, WWOX,
POLR1H, TAFA1, NT5C2, AS3MT, NOS1AP, CNTN5, ALOX5AP, NLRP3, UBL3, TMEM132B, COL27A1, RYR3, TENM4, CACNB2, OBP2A, SLC39A8, OXR1, ELP4, ENOX1, RCAN3, PIAS4, CAMTA1, RBFOX1, PTPRM, CRBN,
SPATA13, GRIK1, HHLA2, LRBA, NTRK3, RNF13, DPYSL3, ABCA13, CDH8, FHIT, LDAH, NKAIN3, LRPPRC, RGL1, NUAK1, TCF4, MUCL3, RAMP3, ADAMTS8, OTOF, CIMIP2C, CLPTM1, CELF2, NTM, PSPH,
NDST4, RERE, SPAG16, BRD2, PALS2, AKAP6, COL4A2, RASGRF2, SOX7, GLIS1, MAGI1, CERS6, SORBS2, PARD3B, COL23A1, EMP2, ZFYVE28, LIN28B, ANKS1B, PPP2R2B, KIF21B, PALB2, PSD3, CACNA1D, THSD4,
CSE1L, FHOD3, SEMA3A, PAWR, CNTN4, SNORC, ZMIZ1, KMT2A, KIRREL3, MAD1L1, MRM2, GLT8D1, GUCY1A2, NEDD4L, POLR3B, PHEX, ATP8B1, RYR2, DOCK2, MGMT, OPA3, PKD1L2, NEURL1, CLEC17A, PKD1L3,
MYRFL, PRPF3, GRIN2A, DRC8, SLC22A3, LINC02898, LOC100652824, HDAC4, ZNF804A, ZNF695, VILL, VGLL4, ATXN10, PTPN22, VAV3, DAB1, PRKCE, MICAL2, CAMK1D, WASHC5, PKHD1, IMMP2L, ZFP28, SLC30A8, ZNF365,
DPYD, RNF182, HMGA2, FOXP1, ELMO1, SLC6A1, RGS6, LDLRAD4, PLEKHA1, PRKCB, ADAMTSL1, DGKH, ATP2C2, MYO18B, ZNF385B, ZNF423, JADE2, GRID2, SENP7, ME3, CDH13, NAV2, UPP2, KCNIP4, KCNV2,
C1QTNF7, PAG1, ZNF385D, CACNA2D2, MBP, STYX, CCDC40, TANK, FGF14, MTUS1, RBFOX3, ZAP70, MAGI2, SYNPR, MYO5B, MUC16, SAMD3, FARP2, PDZK1, SBNO1, EPHX2, PTK2B, PCSK6, KIF16B, GPC6,
MOBP, PICALM, AGBL1, RFFL, HDLBP, UNC13C, COG6, KIAA1217, DLGAP1, RPS6KA2, ATP9A, CHN2, FOXK2, DSCC1, ERLEC1, DLC1, ADARB2, MDGA2, LOC100507377, PALM2AKAP2, SEZ6L, ADGB, ADCY2, ESRRG, LRRK2,
ELSPBP1, SRGAP3, GRM7, EGFL6, LEKR1, TLK1, BTG4, SLC4A5, NIPAL1, PAX5, LRP1B, DNAJC5, KDM5A, LOC100134391, GLIS3, SNX24, CERS2, TAF2, AK8, AOX2P, PAIP2B, DMD, LINC00316, PISD, RASGEF1A,
FREM1, DCDC2, GALK2, SLC38A1, RXRA, LUZP2, CSMD2, ASAP1, BCAS4, MLIP, CTPS2, LDB3, SIRPA, CNTN1, KCNH2, PCDH15, ITGAE, ITGA11, MYO1E, ASTN2, SMAD7, BPIFC, PAX3, CAMKMT, MED12L,
BSN, ARID1B, CLECL1, EDA, LOC145845, CHRNA2, CTDSPL, FLJ46010, LINGO2, NTN1, OSMR, BCAR3, TBC1D7, LAYN, ASB1, LPO, LONRF3, RAP1GDS1, SLC6A11, CLEC7A, CSGALNACT2, SLC22A15, AFAP1L1, LOC349160, YEATS2,
SMG1, LOC284788, CHST11, ERBB4, SLC35H1, MPO, TAP1, RBMS1, LHFPL3, GLP2R, SNTG2, CMIP, SLC25A21, CA10, TRAK1, SNTG1, SEMA6A, SUCLG2, TMEFF2, RPS15A, TOGARAM1, RASSF5, TRAM2, BCAS1, FAM124B,
LIPG, C12orf42, GABRG3, OSBPL10, PDGFRL, TENM2, MEF2C, DGKB, SYNE2, CAPS2, CLEC4A, CFAP221, TAF1C, RPH3AL, MAST4, AGR3, ANO7, SEPTIN2, VWA8, PCLO, ADGRF3, ARHGAP15, LAMA1, LINC01588, DNAI2,
ABCC9, MDN1, GALM, SLC13A3, GALNT14, SLC39A11, ZDHHC14, DLG2, LOC100288181, PRICKLE2, RELN, SH3GL2, TCF7L1, GAS6, ANO4, SGMS1, ANXA9, HDAC9, CCDC12, ESRRB, SEL1L2, KLHL3, SLC23A2, CACNA1A, LOC100506446,
DEPDC5, ZNF816, PREX1, SLC35F1, CFAP58, STK31, SLC1A1, VTI1A, FHAD1, GORASP2, WDSUB1, POLA1, SORL1, COL6A2, RARRES1, MTUS2, TSHZ2, MORN5, RAC1, SH3TC2, VWC2L, ZNF681, GLG1, PUM1, ZNF827,
LINC00583, AMPD3, RHOA, PRKG1, AKAP13, EXOC4, TAFA4, SLC9A2, ATP1A4, ADD1, GABRG1, ERG, AFF3, LPP, TMTC1, RAB3C, LINC01550, ATRNL1, CCDC146, SECISBP2L, MIR99AHG, SORCS1, ACVR1, KDM4D, HCN1,
RBM45, SPPL3, ROR2, EPB41, HTR4, TSPAN9, ADGRG1, SYK, PSMA8, SP100, ZNF638, PPM1E, CTNND2, ACYP2, ATP8A2, GALNT10, TRDN, ULK4, SLC22A4, PRDM16, DNER, DHX57, TTC39C, DOK6, CDKAL1,
CRTC3, PCDH9, KRT4, PIWIL4, IGFBP7, TEX14, GDPD4, FBN2, SLC12A8, RCSD1, PC, P2RY14, GPC4, PDE4D, MATN2, NRG1, ANXA6, DIO3, TRPC4, MRPL19, FERMT3, FLNB, CEP112, DCLK2, PDE10A,
CPLX2, GRM5, CHODL, MAN2A2, NUCB1, FLNC, BMPR1B, PERP, GRID1, TLL2, ZNF804B, MAP1B, ARHGAP22, DNM1, KIF6, CCDST, GPC3, ADAMTS2, PTCD3, SLCO3A1, RUFY1, NCKAP5, PPP2R5C, GPR139, ROBO2,
SELPLG, MCTP1, CATSPER3, LOC253573, CHMP7, RIC8B, MMP24, CFAP43, DNMT3B, CRHR1, FBXL18, MNS1, IL16, MEIS2, UNC5B, UGT1A10, TRPT1, STIP1, LRRC7, LOC284395, MAPRE1, NHEG1, CIDEC, PTPN14, NT5DC3,
SH2D3C, EFCAB8, SUPT3H, ARSB, CREB5, DMRT2, RASGRP4, MARK2, ST6GAL1, PIAS3, TCERG1L, CPB2, NTNG1, ERCC4, MFHAS1, MAGI3, SHC4, TOX2, TRIO, RIT1, BCL11A, SGPP2, CCDC69, ZNF805, SULF2,
NOAZFP, PPM1K, SLTM, NMRAL2P, NOS1, CBFA2T3, CRYGC, ELOVL6, REEP5, MSRA, MYT1L, ZNF544, NBAS, CC2D2A, ATXN2, ADGRL3, SH2B3, ALDH4A1, PAMR1, LOC643542, QSOX1, NAPRT, MBOAT1, LOC100506974, LRP2,
SLC17A8, PPM1H, ABCA3, TEX9, CCDC28B, LRFN5, TNFSF14, LOXL3, ITPR2, SH3BP5, HK1, NXPH1, SRGAP1, BOLA3, PHF2P1, NYAP2, FSTL5, STAP1, PLXNA2, CERK, DOCK10, PLCL1, FURIN, ADAMTS5, GDA,
CCDC102B, WWTR1, FRMD4A, PRKAG2, FMNL3, ZNF75A, DDX31, KIF1B, DOCK9, ATXN1, GABPB1, PTPRJ, DHCR7, ERICH3, SPATS2, E2F5, PTPRG, PLA2R1, YAE1, NT5C3A, IL20RA, TKT, TLL1, PREP, CRMP1,
SKAP1, TTI1, FAM171A1, HNF1A, WIPI1, LOC100132891, NADSYN1, DCLK1, ELOC, BDNF, RAB8B, AAA1, PRUNE2, SPOCK3, PEX5L, GALNT13, SLIT1, GPX6, ATP11A, TP63, MTHFD2, XPO1, SNX29, MYBPC1, GRK5,
KLHDC10, CTNNA2, BDNF-AS, C21orf91, NRXN1, TRIOBP, KCNT2, CYRIB, MAP2K3, QPRT, XKR3, ATP2C1, ZC3HAV1, E2F8, PDE9A, ESR1, MED27, ALDH1L1-AS2, BNC2, KANK2, ZC4H2, TACR1, HKDC1, BMPR1A, PLCL2,
UCHL1, ACSL1, LOC63930, ITGA1, ADCYAP1R1, SKIL, ZNF512, TBC1D31, ANKRD55, ELAPOR2, TSHZ1, NPAS3, MEGF6, PUM2, RAB11FIP4, WWP2, HDGFL3, THSD7B, CASC15, EYS, SULT1E1, STX8, RPA1, CADM2, CNTNAP5,
THRB, ACTN2, GANC, NSD1, DNAJC6, MIPOL1, SLC24A4, CALCR, GIGYF1, KCNIP1, CCSER1, RORA, LHFPL6, ERBIN, LENG8, GRM3, FOXO3, TMEM87B, LSAMP, LRRC31, CPNE8, SLC13A1, AJAP1, RUFY4, FLRT2,
ZFP14, L3MBTL4, CCSAP, CDCP1, XKR4, ENPP6, CHST10, CACNA2D1, FKBP5, CCDC82, PALD1, CDH9, KCTD1, MASTL, DNAH17, SHISA9, IQGAP2, ACADM, THBS4, UVRAG, AKAP7, TNR, RASSF2, PIP4K2B, UGT2B4,
STC2, CYRIA, PEBP4, HNF1B, NUMB, SLC10A7, SIRPB1, RGS7BP, FILIP1, AP2A2, TRPA1, GPC5, SLC24A3, MEGF9, ARHGEF16, ZFP82, ADCK1, CENPC, TP53BP1, LILRP2, IL1RAPL1, GNB1L, STK39, LOC152225, ZNF277,
ADCY10, GJA1, GTPBP10, LTBP1, ANO1, HCRTR1, NXN, COBL, PIK3R1, MMP7, JPH4, LOC100506207, KRT71, GPR156, CRTAC1, ADAMTS1, IRAK2, ZNF516, NCAM2, CADPS2, CPLX4, CCDC33, SLC67A2, MTHFS, SEMA3E,
DDX27, CPA1, CHRNA7, MAP1A, BCAS3, E2F3, CPA5, ZFAT, KSR2, EMP3, MAST3, SEL1L3, MAP3K5, ADAMTS16, EXD2, CHST4, C1orf159, ST8SIA1, DMXL1, APOBEC4, URB2, LZTS2, POU6F2, LOC100506023, RNF111,
SARDH, TTC33, PRKAA1, E2F2, PDZD7, GRIK4, GABPA, FHIP1A, SGSM3, PPP1R1C, RIMS2, GFI1B, DENND3, GFRA1, ZSCAN29, CEP78, CCDC124, PCDHB13, TGFB1, ATMIN, PCGF3, DNAH5, KCND3, CCDC85C
